# regulation of RNA metabolic process

Organism: Drosophila melanogaster
Source: Gene Ontology annotations
Aspect: biological process
Further genes annotated only to more specific terms: 1364
Evidence codes: IMP mutant phenotype

Any process that modulates the frequency, rate or extent of the chemical reactions and pathways involving RNA.

Genes annotated directly (1):
- fne (found in neurons): involved in, IMP PMID:12591606

Identifier: GO:0051252
Synonyms: regulation of RNA metabolism
Parent terms: is a regulation of nucleobase-containing compound metabolic process; is a regulation of macromolecule metabolic process
Regulates: regulates RNA metabolic process
Child terms with annotated genes: regulation of mitochondrial RNA catabolic process (2); regulation of RNA stability (104); negative regulation of RNA metabolic process (364); positive regulation of RNA metabolic process (646); regulation of mRNA metabolic process (207); regulation of tRNA metabolic process (3); regulation of rRNA processing (1); regulation of miRNA metabolic process (3); regulation of RNA biosynthetic process (1175)
